Organism: Homo sapiens
Source: Harmonizome dataset HMDB Metabolites of Enzymes
Set type: metabolite
Association: protein-metabolite associations by manual literature curation
Measurement: association by literature curation

Genes (34):
- APOC3 (apolipoprotein C3)
- CPT1A (carnitine palmitoyltransferase 1A)
- PNLIP (pancreatic lipase)
- APOA4 (apolipoprotein A4)
- CEL (carboxyl ester lipase)
- LIPC (lipase C, hepatic type)
- APOE (apolipoprotein E)
- MOGAT1 (monoacylglycerol O-acyltransferase 1)
- DGAT2 (diacylglycerol O-acyltransferase 2)
- PLB1 (phospholipase B1)
- PNLIPRP1 (pancreatic lipase related protein 1)
- MGLL (monoglyceride lipase)
- LIPF (lipase F, gastric type)
- LIPE (lipase E, hormone sensitive type)
- LIPG (lipase G, endothelial type)
- CD36 (CD36 molecule (CD36 blood group))
- CETP (cholesteryl ester transfer protein)
- PNPLA3 (patatin like domain 3, 1-acylglycerol-3-phosphate O-acyltransferase)
- APOA1 (apolipoprotein A1)
- CES1 (carboxylesterase 1)
- PNPLA4 (patatin like domain 4, phospholipase and triacylglycerol lipase)
- CPT2 (carnitine palmitoyltransferase 2)
- MOGAT2 (monoacylglycerol O-acyltransferase 2)
- SLC27A1 (solute carrier family 27 member 1)
- CPT1B (carnitine palmitoyltransferase 1B)
- APOA5 (apolipoprotein A5)
- MOGAT3 (monoacylglycerol O-acyltransferase 3)
- PNLIPRP2 (pancreatic lipase related protein 2 (gene/pseudogene))
- LPL (lipoprotein lipase)
- DGAT1 (diacylglycerol O-acyltransferase 1)
- APOB (apolipoprotein B)
- MTTP (microsomal triglyceride transfer protein)
- P4HB (prolyl 4-hydroxylase subunit beta)
- LIPA (lipase A, lysosomal acid type)

Gene list: TG(24:1(15Z)/20:3(5Z,8Z,11Z)/22:5(7Z,10Z,13Z,16Z,19Z))
Link: http://www.hmdb.ca/metabolites/HMDB52122
